rps6ka1
Homo sapiens, Harmonizome dataset GeneRIF Biological Term Annotations

ribosomal protein S6 kinase, 90kDa, polypeptide 1. This gene encodes a member of the RSK (ribosomal S6 kinase) family of serine/threonine kinases. This kinase contains 2 nonidentical kinase catalytic domains and phosphorylates various substrates, including members of the mitogen-activated kinase (MAPK) signalling pathway. The activity of this protein has been implicated in controlling cell growth and differentiation. Alternate transcriptional splice variants, encoding different isoforms, have been characterized. [provided by RefSeq, Jul 2008] (NCBI Entrez Gene Database, 6195)

Set type: biological term
Association: gene-biological term associations from literature-supported statements describing functions of genes
Measurement: association by literature curation

Genes (4):
RPS6KA1, RPS6KA2, RPS6KB1, RPS6KB2
